Signaling by NOTCH1
Homo sapiens, Harmonizome dataset Reactome Pathways 2024

Link: https://reactome.org/PathwayBrowser/#/R-HSA-1980143
Set type: pathway
Association: protein-pathway associations from curated pathways
Measurement: association by literature curation

Genes (74):
ADAM10 ADAM17 APH1A APH1B ARRB1 ARRB2 CCNC CDK8 CNTN1 CREBBP CUL1 DLK1 DLL1 DLL4 DNER DTX1 DTX2 DTX4 EP300 FBXW7 HDAC1 HDAC10 HDAC11 HDAC2 HDAC3
HDAC4 HDAC5 HDAC6 HDAC7 HDAC8 HDAC9 HES1 HES5 HEY1 HEY2 HEYL HIF1A ITCH JAG1 JAG2 KAT2A KAT2B MAML1 MAML2 MAML3 MAMLD1 MIB1 MIB2 MYC NBEA
NCOR1 NCOR2 NCSTN NEURL1 NEURL1B NOTCH1 NUMB PSEN1 PSEN2 PSENEN RBPJ RBX1 RPS27A SKP1 SNW1 TBL1X TBL1XR1 TLE1 TLE2 TLE3 TLE4 UBA52 UBB UBC
